GO term: mannan endo-1,6-alpha-mannosidase activity
Species: Candida dubliniensis CD36
Database: Gene Ontology annotations
Description: Catalysis of the random hydrolysis of (1->6)-alpha-D-mannosidic linkages in unbranched (1->6)-mannans.
Identifier: GO:0008496
Synonyms: endo-alpha-D-mannosidase activity
Parent terms: is a alpha-mannosidase activity
Aspect: molecular function
Evidence codes: IEA electronic annotation

Genes annotated directly (2):
- CD36_16220 (putative mannan endo-1,6-alpha-mannosidase): enables, IEA
- DFG5 (putative mannan endo-1,6-alpha-mannosidase): enables, IEA
